# chronic neurovisceral acid sphingomyelinase deficiency

Organism: Homo sapiens
Source: GenCC gene-disease validity submissions

Genes (1):
- SMPD1 (sphingomyelin phosphodiesterase 1): supportive (autosomal recessive, Orphanet) PMID:15877209 PMID:28406489

Identifier: MONDO:0850058
